Organism: Homo sapiens
Source: Harmonizome dataset GeneSigDB Published Gene Signatures
Set type: PubMedID
Association: gene-PubMedID associations by PubMedID of publication reporting gene signature
Measurement: association by data aggregation

Genes (89):
ADIRF, APCDD1, APOL1, ATF3, CAPG, CAV2, CCND2, CD2, CDC14B, CHST15, CIB2, COL6A1, CPLX3, CTSB, CYP1B1, CYP27A1, CYP3A5, DMKN, DUSP6, ELF4, EXPH5, FAM3D, FCGBP, FRAS1, FRY,
GADD45A, GBP1, GJA1, GNAI2, GPD1L, GPRASP1, GSTM1, HLA-DQA1, HLA-F, HOXB3, HSD11B2, ID2, ID4, ITGB2, ITGB8, KCNMB1, KLF10, LAMB2, LDHB, LGALS3, LGALS3BP, LMNA, LPAR6, LPGAT1, MAGED4,
MAML2, MEF2C, MEIS2, MPZL2, MXRA7, MYOF, NEFH, NHS, OAT, PAK1, PDK4, PLA2G2A, PLAU, PLEKHO1, SCRN1, SENP1, SFN, SIK1, SLA, SLC15A2, SOBP, SORL1, STOM, TGIF2, TGM4,
TIMP1, TJAP1, TNNT1, TP63, TRAF3IP2, TSPAN8, USP11, VAMP5, VILL, VIM, WNK2, ZFP36, ZNF655, ZNF711

Set: 15342375-Table4
Study: PMID:15342375
Link: http://genesigdb.org/genesigdb/signaturedetail.jsp?signatureId=15342375-Table4
